cellular response to acetaldehyde
Homo sapiens, Gene Ontology annotations

Any process that results in a change in state or activity of a cell (in terms of movement, secretion, enzyme production, gene expression, etc.) as a result of an acetaldehyde stimulus.

Identifier: GO:1905641
Parent terms: is a cellular response to aldehyde; is a response to acetaldehyde
Aspect: biological process
Evidence codes: IEA electronic annotation

Genes annotated directly: involved in, IEA (4):
ACTG2, COL1A1, TGFB1, TIMP1
